# regulation of neutrophil mediated cytotoxicity (GO:0070948)

Organism: Mus musculus
Source: miEAA, GO Annotations indirect mature

microRNAs (7):
mmu-miR-675-5p mmu-miR-3102-5p mmu-miR-466i-5p mmu-miR-466f mmu-miR-466k mmu-miR-466l-5p mmu-miR-466d-5p
